# Resting dendritic cell surface signature (S10)

Organism: Homo sapiens
Source: Blood transcription modules (Li and others, 2014)

Genes (75):
ABCA6, ABCC3, ABHD12, ACE, ADAM12, ADAM9, ATP1B1, CCRL2, CD151, CD1A, CD1B, CD1C, CD1E, CD86, CD9, CH25H, CLDN23, CLEC10A, CRIM1, CSF1R, DCSTAMP, DENND1B, EMP1, ENG, FCER1A,
FZD1, FZD5, GPAT3, GPNMB, GPR137B, HLA-DMA, HLA-DQB1, IFNGR1, IGSF6, IL1R1, IL1R2, ITGAX, ITPRIPL2, JAG1, KMO, LHFPL2, LPCAT2, LRFN4, MCUR1, MFSD1, NRP1, P2RY6, PLD3, PLXDC2, PLXND1,
PSEN2, PTGFRN, SERINC5, SFXN3, SLAMF8, SLC1A3, SLC26A11, SLC27A3, SLC36A1, SLC38A6, SLC49A4, SLC7A11, SLC7A8, SLCO2B1, SPINT2, SRD5A3, STAB1, SUCNR1, TACSTD2, TMEM144, TMEM255A, TMEM51, TREM2, TSPAN15, TTYH3
